nitric-oxide synthase regulator activity
Bos taurus, Gene Ontology annotations

Binds to and modulates the activity of nitric oxide synthase.

Identifier: GO:0030235
Synonyms: nitric oxide synthase regulator activity
Parent terms: is a enzyme regulator activity
Child terms with annotated genes: nitric-oxide synthase inhibitor activity (2)
Aspect: molecular function
Evidence codes: IEA electronic annotation; ISS sequence or structural similarity

Genes annotated directly (3):
- AKT1 (AKT serine/threonine kinase 1): enables, IEA
- HSP90AA1 (heat shock protein 90 alpha family class A member 1): enables, ISS
- ACTB (actin beta): enables, IEA

Further genes annotated to more specific terms (2):
- ATP2B4 (ATPase plasma membrane Ca2+ transporting 4)
- DDAH1 (dimethylarginine dimethylaminohydrolase 1)
